PMC6714804-JVI.00714-19-sd003.xlsx-Beau Vs Mock TL up-Unnamed 1
Homo sapiens, Enrichr library Rummagene signatures

Study: PMC6714804
Set type: gene sets mined from supplementary tables of open-access papers
Resource: https://rummagene.com/

Labelled up (95):
SCAMP2 IRAK2 TPT1P8 EIF1 PAWR ACTA2 RPL14 PRELID3B NMRK2 RPL38 RPL31 NFYC RPS3A YIPF4 NUFIP2 TMBIM1 YBX1 TLCD1 FBXW7 PPM1D GATAD2B RPL32 RACK1 RPL37 THOC5
COPS5 PNRC1 SNX17 EIF5A2 TNIP1 RPS25 SMARCD2 PA2G4 RPS19 RNF20 TOMM6 GIT1 ARPC1A TUBB3 H1-10 SLC6A8 ARF6 ARHGDIA ARL1 RHOA ITM2B RAB7B PRELID1 PLPP2 MTSS2
CNN2 SMAD4 EIF3H GOLM2 ZNF423 YIPF3 ABCF3 AP3S1 RPL3 RPS17 UBE2Q1 TMSB4X CFL2 H3-3A RSAD2 MORF4L1 COX7C ARPC5 CYSTM1 SUB1 OASL SFXN1 CHMP7 SERP1 HEXIM1
FADS2 H3-5 CDCA2 RNF103-CHMP3 ITGB5 CHMP3 SLC25A5 COX4I1 RPS4X PPIC CSRP1 CSNK2A2 TPT1 PPDPF RPL22 RASSF3 UBE2S DCTN2 FBXW5 UBTF
